# DNA exonuclease activity

Organism: Bos taurus
Source: Gene Ontology annotations
Aspect: molecular function
Evidence codes: IEA electronic annotation

Catalysis of the sequential cleavage of mononucleotides from a free 5' or 3' terminus of a DNA molecule.

Genes annotated directly (1):
- TREX1 (three prime repair exonuclease 1): enables, IEA

Further genes annotated to more specific terms (19):
- APEX1 (apurinic/apyrimidinic endodeoxyribonuclease 1)
- APEX2 (apurinic/apyrimidinic endodeoxyribonuclease 2)
- EXD2 (exonuclease 3'-5' domain containing 2)
- EXO1 (exonuclease 1)
- EXO5 (exonuclease 5)
- ISG20 (interferon stimulated exonuclease gene 20)
- MGME1 (mitochondrial genome maintenance exonuclease 1)
- MRE11 (MRE11 homolog, double strand break repair nuclease)
- NME1 (non-metastatic cells 1, protein (NM23A) expressed in)
- NME5 (NME/NM23 family member 5)
- NME7 (NME/NM23 family member 7)
- PLD3 (phospholipase D family member 3)
- PLD4 (phospholipase D family member 4)
- POLD1 (DNA polymerase delta 1, catalytic subunit)
- POLG (DNA polymerase gamma, catalytic subunit)
- RAD9A (RAD9 checkpoint clamp component A)
- REXO2 (RNA exonuclease 2)
- TATDN1 (TatD DNase domain containing 1)
- TATDN3 (TatD DNase domain containing 3)

Identifier: GO:0004529
Parent terms: is a exonuclease activity; is a DNA nuclease activity
Child terms with annotated genes: DNA exonuclease activity, producing 5'-phosphomonoesters (20)
